PMC3500769-srep00875-s3.xls-AP1-Time 0 JUN
Homo sapiens, Enrichr library Rummagene transcription factors

Study: PMC3500769
Set type: gene sets mined from supplementary tables of open-access papers
Resource: https://rummagene.com/

Genes (192):
SPPL2A, LRRC42, CHCT1, AP4B1, PFDN4, KCND3, SLC27A2, BMP7, ZNF880, CLTC, TMX4, SULF2, PHACTR3, ZHX3, DNM3, INTS2, ARRB1, LUZP2, DENND2C, VAPB, RIPOR3, TIPE3, BCAS3, USP14, STX16,
SRGAP1, LIMA1, SKA2, NEK7, AMPD1, SIKE1, PRMT6, COP1, NHLH2, PARD6B, DTWD1, PARN, MED13, TGFB2, RAB22A, GABPB2, LRCH1, CDC27, TAFA2, TBX2, ZDHHC7, SYCP1, SLC25A24, SLC22A15, NPEPL1,
EYA2, DPF3, CDYL2, WDR72, RSBN1, USP6, CHD6, DEFB118, NAV1, VMP1, PPM1D, HSPA2, ZNF217, DHX32, TMOD3, CYP19A1, HYDIN, LIPI, TRIM33, BCAS2, HDC, ESD, PTRH2, RAE1, ATOSA,
HCK, TRPM7, TSC22D1, ARNT, HEATR6, IVNS1ABP, SAMD11, RNF115, NTNG1, PMEPA1, IER5, ACP6, ZBP1, ZC3H13, FAM227B, SPO11, MYO5A, PDE4DIP, TSPAN2, CBLN4, TSHZ2, ATP1A1, FAM217B, TOP1, CASQ2,
ATP4A, ARFGEF2, GPATCH2, DUSP15, CSAD, NUFIP1, SEL1L, NOTCH2, ATP8B4, TUBD1, LEO1, SEC14L1, CTCFL, CYP24A1, CEP128, S100A10, BCL2L1, MYO5C, FGF7, FOXA1, TRMT1L, TEX14, FSHB, RBM38, ZMYND8,
MAGI3, XPR1, CHEK2, ARPP19, TTLL9, HMCN1, TPX2, MPHOSPH6, SEC22B, KCNK2, VAV3, SERPINA9, CSDE1, HRNR, PRKAB2, FLG2, PTPN22, MAB21L3, PTPRT, MIPOL1, DCLRE1B, TSHB, TFAP2C, DOK5, PHTF1,
MYOM1, NRAS, TSG101, VAC14, APPBP2, NCOA3, USP32, PECAM1, BRIP1, RAD51C, PREX1, HMGCS2, L3HYPDH, PPM1E, VANGL1, PRELID3B, RO60, CA4, TMEM121, OLFML3, GALC, GLDN, TRIM37, FANK1, TTC6,
PLCG1, ACER3, MRPL9, RELT, TBX4, BCAS1, LRRC49, SLC25A21, AP4E1, BCL2L15, AXDND1, SNRPE, HIPK1, RPS6KB1, TEX2, SYT6, PCK1
